# positive regulation of secretion by cell

Organism: Mus musculus
Source: Gene Ontology annotations
Aspect: biological process
Further genes annotated only to more specific terms: 401
Evidence codes: IEA electronic annotation

Any process that activates or increases the frequency, rate or extent of secretion by cell.

Genes annotated directly (3):
- Cacna1d (calcium channel, voltage-dependent, L type, alpha 1D subunit): involved in, IEA
- Stxbp5 (syntaxin binding protein 5 (tomosyn)): involved in, IEA
- Stxbp5l (syntaxin binding protein 5-like): involved in, IEA

Identifier: GO:1903532
Synonyms: positive regulation of cellular secretion; up regulation of cellular secretion; up regulation of secretion by cell; up-regulation of cellular secretion; up-regulation of secretion by cell; upregulation of cellular secretion
Parent terms: is a positive regulation of cellular process; is a positive regulation of secretion; is a regulation of secretion by cell
Regulates: positively regulates secretion by cell
Child terms with annotated genes: positive regulation of neurotransmitter secretion (31); positive regulation of extracellular matrix constituent secretion (5); positive regulation of glutamate secretion (19); positive regulation of serotonin secretion (3); positive regulation of prostaglandin secretion (15); positive regulation of catecholamine secretion (19); positive regulation of exocytosis (112); positive regulation of hormone secretion (200); positive regulation of protein secretion (192); positive regulation of aspartate secretion (2)
